Organism: Homo sapiens
Source: miEAA, NPInter mature

microRNAs (10):
hsa-miR-1227-3p, hsa-miR-142-3p, hsa-miR-373-3p, hsa-miR-410-3p, hsa-miR-505-3p, hsa-miR-574-3p, hsa-miR-616-3p, hsa-miR-628-3p, hsa-miR-877-3p, hsa-miR-98-5p

microRNA set: APOOL
